HSF4 (heat shock transcription factor 4)
Homo sapiens, ChEA3 tissue library, colon

Content: genes co-expressed with the factor in samples of this tissue

Co-expressed genes (300):
D2HGDH, KIFC2, RHOT2, PILRB, QTRT1, SNRNP70, CDK10, CPT1B, ZMIZ2, KAT2A, ENGASE, NPDC1, WASH6P, NSUN5P2, NOXA1, MAN2C1, FCSK, CRACR2B, FASTK, RP11-231C14.4, TSC2, ZFTRAF1, RUSF1, INO80E, KIF12,
CCNL2, DCST2, SELENOO, IRF3, YJU2B, EGFL8, TMEM259, STK11, TTLL3, CDK5RAP3, TLE2, NPIPA1, GIGYF1, FAM193B, PLXNB1, EME2, NPIPB3, FBXL8, PIGQ, CCHCR1, RP11-1212A22.4, WASH2P, ARRDC1, NSUN5P1, AC104451.2,
VPS28, MAMDC4, HDAC10, MZF1, PGGHG, PNKP, ATG4B, ECHDC2, LZTR1, MICALL2, ZNF703, ANO9, C1orf159, MIB2, NRBP2, RP11-5A19.5, ABR, ANAPC2, DMAP1, P4HTM, MUM1, HEXD, HIP1R, RFNG, FAM229A,
INTS11, FAM156B, TAF1C, PLA2G4B, AHSA2P, WNK4, ACAP3, CDRT4, CLASRP, TAFAZZIN, RXRB, CSAD, GTPBP6, CDK18, MSH5-SAPCD1, DUS1L, METTL25B, PPP1R37, PACS2, STPG3, HACL2, LUC7L, ANKS3, RASSF7, WASH7P,
REXO1, ZNF862, ZNF513, RABL6, GGA1, UCKL1, SHROOM1, TUBGCP6, NAXD, ARFGAP1, REPIN1, SLC25A28, LRRC75B, AKAP17A, IER2, LRP5L, PAN2, ADAMTS13, ZACN, HOOK2, ACADVL, NPIPB5, CROCC, SLC33A2, RASAL1,
PCED1A, PLA2G6, RAB40C, NAPRT, CCDC88B, MAPK8IP3, EXOC3L4, PTOV1, SLC38A10, TRAF4, BTBD2, HOXB5, CLK2, CHKB-CPT1B, GAS6, AMN, ZNF444, CRIPAK, FHIP2B, TCF25, WASHC1, YJEFN3, PPP6R2, TRPM4, BRAT1,
LENG8, ECI1, NEIL1, CPSF1, KCNN4, SPPL2B, NECAB3, NISCH, CIRBP, SGSM2, TPCN1, AP1G2, SH2B1, FGFR4, GGT7, FO538757.1, UTS2R, DGKQ, EVPL, SPIRE2, LLGL2, GSTK1, PHKG2, ALKBH7, TBC1D3E,
TBC1D17, HMG20B, UPK3BL1, ULK3, MIGA2, ARHGEF10L, CDK11B, USP21, AC138969.4, PRR14, FBRSL1, RP11-2C24.9, PNPLA2, COQ8A, CC2D1A, CDK11A, H1-10, INAFM1, SYMPK, RP13-104F24.3, BICDL2, HOXA5, MTMR9LP, SLC66A2, ZNF598,
POFUT2, SLC25A25, NOP53, MAN1B1, CTA-963H5.5, ENPP7P11, ALS2CL, DXO, ZNF768, WHRN, PAXX, PFKL, AC072052.7, CLCN7, CAMSAP3, GAK, FAAP100, CYP2D7, FBRS, CAPN15, NR4A1, PIDD1, TMEM63A, FBXW4, STK36,
ITPA, RBM10, RP4-583P15.15, ARL16, GPAA1, RP13-104F24.1, CTBP1, SIN3B, SHARPIN, NME3, STK25, JUND, THOC6, MAFK, PKDCC, CXXC1, PI4KAP1, ESRRA, SKIC2, ZNF276, AMY2B, JUN, KMT2B, LTBP4, GPT,
ARF5, HIGD2A, SPATA20, CYTH2, ATP13A1, MATCAP1, GSDMD, RBM6, INPPL1, DAZAP1, NPEPL1, NFATC2IP, PPP2R3B, ARHGEF2, WDR90, WDR6, STARD10, APBB3, PGAP3, NPIPB11, NPIPA7, PCSK4, EDF1, OSBPL7, JMJD7-PLA2G4B,
ZFYVE27, EML3, GABBR1, SHC2, ARHGEF16, LAMTOR4, CDC37, AIFM3, ERN2, SPRN, MINK1, NADSYN1, LCAT, EPHA10, VPS51, IDUA, CACNB3, CDHR1, SCRIB, OPLAH, BIN1, FZR1, AL513523.1, AL513523.2, MPND
